microRNA set: leucyl-tRNA aminoacylation (GO:0006429)
Species: Homo sapiens
Database: miEAA, GO Annotations indirect mature

microRNAs (35):
- hsa-miR-106b-5p
- hsa-miR-1303
- hsa-miR-155-5p
- hsa-miR-183-5p
- hsa-miR-192-5p
- hsa-miR-193b-5p
- hsa-miR-197-3p
- hsa-miR-21-5p
- hsa-miR-215-5p
- hsa-miR-218-5p
- hsa-miR-3155a
- hsa-miR-3155b
- hsa-miR-324-5p
- hsa-miR-331-3p
- hsa-miR-3663-5p
- hsa-miR-371a-5p
- hsa-miR-371b-5p
- hsa-miR-372-5p
- hsa-miR-373-5p
- hsa-miR-378a-5p
- hsa-miR-411-5p
- hsa-miR-421
- hsa-miR-4716-5p
- hsa-miR-4781-3p
- hsa-miR-483-5p
- hsa-miR-484
- hsa-miR-5587-5p
- hsa-miR-6131
- hsa-miR-616-5p
- hsa-miR-6801-5p
- hsa-miR-6832-5p
- hsa-miR-6843-3p
- hsa-miR-6848-3p
- hsa-miR-92a-3p
- hsa-miR-92b-3p
